Organism: Homo sapiens
Source: Harmonizome dataset Sanger Dependency Map Cancer Cell Line Proteomics
Set type: cell line
Association: gene-cell line associations by differential expression of genes across cell lines
Measurement: protein expression by mass spectrometry

Higher abundance (99):
ITPK1, MCAM, UBE4A, TMED10, FAM3C, HELLS, CLTCL1, AGK, ABCB8, EIF4E2, SVIP, MGLL, TMEM209, RPIA, RAB5C, GOLPH3, ATP6V0D2, PDIA4, MGAM, HLA-DRB3, UTRN, MAP2K6, ADD3, LPCAT2, SYNE3,
GMNN, NGFR, TAF8, AMPH, EXOSC3, KMT2A, ENDOD1, GSN, FSAF1, MTFR1L, CADM4, SLC1A4, SLIT1, ACSL3, LMF2, CYB5R3, GLUL, RPL36AP9, SERPINE2, DPY19L1, RECQL5, OLFML2A, MOSPD2, GALNT2, HSD17B12,
SYNM, PIGG, OCIAD2, ABL2, ALDH1A3, GORASP2, ST3GAL4, MAN2B1, TOM1L2, LDAH, HLA-DPA1, KHDRBS3, TIMP3, COG1, HEXB, SNTB1, IRAK1, AGPAT1, CALU, LOXL4, RDX, PTDSS2, ING5, CNP, MYDGF,
TUBB2A, GULP1, CC2D1B, DIAPH2, PC, QKI, ESYT2, DAG1, B3GAT3, ADAM1A, CALR, OXR1, SORBS2, CSRP2, HLA-DQB1, NNT, CCDC33, PYGB, TGOLN2, SND1, MOXD1, ABCC6, CD109, KIF23

Lower abundance (100):
A2M, ABCC1, ACAA2, ACTL6B, APLF, BCL9L, BUD13, CCNK, CDC40, CDC5L, CDCA8, CDK5R2, CGNL1, CHERP, CNOT2, CREG1, CRNKL1, CSNK2A1, CTCF, DAPK1, DAZAP1, DCAF7, DDX21, DDX50, DHRS11,
DIMT1, EFCAB14, ELL, EMC9, FKBP5, HAO2, HELZ, HIP1R, HNRNPH3, HSPBP1, IFI35, KIF18A, LEO1, LOC105372503, LOC105373271, LSR, MCRIP2, MED19, MED30, MIER1, MIMS1, MINPP1, MIOS, MIX23, MRC2,
MRGBP, MRTO4, NAA20, NBN, NMI, NOP16, NT5C3A, PAK1IP1, PDCD6IP, PITRM1, PNISR, POLR1D, POLR2A, PPHLN1, PRPF4, PTER, PWWP2A, RAI1, RBM34, RBM45, RBM8A, RFT1, RNASEH2C, SDC4, SDHAF3,
SEMA3D, SHPK, SIN3A, SLBP, SMARCC1, SMARCD2, SNORA49, SRSF6, SSNA1, STAMBPL1, SUGP1, SUPT5H, TFAM, TIMM23, TMEM192, TOP1, TTI1, TUSC2, UBE2O, VAMP2, VMA22, WDR4, XTBD1, ZC3H18, ZWINT

Gene set: SK-MEL-24
cell line derived from Melanoma Metastasis (Cell Model Passports, SIDM01106)
Link: https://cellmodelpassports.sanger.ac.uk/passports/SIDM01106
